Traumatic arthropathy
Homo sapiens, Enrichr library PheWeb 2019

Set type: genes mapped to variants associated with a trait
Resource: http://pheweb.sph.umich.edu/

Genes (25):
- COX7C (cytochrome c oxidase subunit 7C)
- KCNA5 (potassium voltage-gated channel subfamily A member 5)
- B3GLCT (beta 3-glucosyltransferase)
- AMPH (amphiphysin)
- CDH10 (cadherin 10)
- GPM6B (glycoprotein M6B)
- HEMK2 (HemK methyltransferase 2, ETF1 glutamine and histone H4 lysine)
- TENM1 (teneurin transmembrane protein 1)
- NLRP3 (NLR family pyrin domain containing 3)
- MRPL39 (mitochondrial ribosomal protein L39)
- PLCXD1 (phosphatidylinositol specific phospholipase C X domain containing 1)
- ZNF621 (zinc finger protein 621)
- RIMS2 (regulating synaptic membrane exocytosis 2)
- GTPBP6 (GTP binding protein 6)
- UNC5A (unc-5 netrin receptor A)
- DHRS2 (dehydrogenase/reductase 2)
- EGLN3 (egl-9 family hypoxia inducible factor 3)
- MAGEC2 (MAGE family member C2)
- HEG1 (heart development protein with EGF like domains 1)
- PPP2R3B (protein phosphatase 2 regulatory subunit B''beta)
- MIPOL1 (mirror-image polydactyly 1)
- PHEX (phosphate regulating endopeptidase X-linked)
- IL7 (interleukin 7)
- PNMA3 (PNMA family member 3)
- HAND2 (heart and neural crest derivatives expressed 2)
